MRPL43
Homo sapiens, Enrichr library huMAP

Set type: proteins that physically interact with the named protein or belong to its complex
Resource: http://proteincomplexes.org/

Genes (12):
- MRPL19 (mitochondrial ribosomal protein L19)
- MRPL21 (mitochondrial ribosomal protein L21)
- MRPL28 (mitochondrial ribosomal protein L28)
- MRPL34 (mitochondrial ribosomal protein L34)
- MRPL38 (mitochondrial ribosomal protein L38)
- MRPL4 (mitochondrial ribosomal protein L4)
- MRPL47 (mitochondrial ribosomal protein L47)
- MRPL48 (mitochondrial ribosomal protein L48)
- MRPL53 (mitochondrial ribosomal protein L53)
- MRPL54 (mitochondrial ribosomal protein L54)
- MRPL58 (mitochondrial ribosomal protein L58)
- MTERF3 (mitochondrial transcription termination factor 3)
